Organism: Mus musculus
Source: Gene Ontology annotations
Aspect: molecular function
Evidence codes: IDA direct assay; IEA electronic annotation; ISO sequence orthology

Genes annotated directly (2):
- Slc19a1 (solute carrier family 19 (folate transporter), member 1): enables, IDA PMID:9748272; IEA; ISO
- Slc46a1 (solute carrier family 46, member 1): enables, IDA PMID:17962486

GO term: methotrexate transmembrane transporter activity
Enables the transfer of methotrexate, 4-amino-10-methylformic acid from one side of a membrane to the other. Methotrexate is a folic acid analogue and a potent competitive inhibitor of dihydrofolate reductase.
Identifier: GO:0015350
Parent terms: is a dicarboxylic acid transmembrane transporter activity; is a xenobiotic transmembrane transporter activity
